FAD biosynthetic process (GO:0006747)
Danio rerio, FishEnrichr library GO Biological Process GeneRIF Predicted zscore

Set type: genes predicted for the term from their co-expression with genes already linked to it

Genes (50):
- abrab (actin binding Rho activating protein b)
- agt (angiotensinogen)
- aicda (activation induced cytidine deaminase)
- aldh1l1 (aldehyde dehydrogenase 1 family, member L1)
- angptl3 (angiopoietin like 3)
- asic1a (acid sensing ion channel subunit 1a)
- avpr1ab (arginine vasopressin receptor 1Ab)
- cat (catalase)
- cdx1a (caudal type homeobox 1a)
- cldn15lb (claudin 15-like b)
- cxcl11.8 (C-X-C motif chemokine ligand 11, tandem duplicate 8)
- cxcr2 (C-X-C motif chemokine receptor 2)
- dio1 (iodothyronine deiodinase 1)
- dio2 (iodothyronine deiodinase 2)
- draxina (dorsal inhibitory axon guidance protein a)
- esr2b (estrogen receptor 2b)
- ezra (ezrin a)
- f10 (coagulation factor X)
- fgf23 (fibroblast growth factor 23)
- gcgrb (glucagon receptor b)
- gpx4a (glutathione peroxidase 4a)
- hnf1ba (HNF1 homeobox Ba)
- hsd17b4 (hydroxysteroid 17-beta dehydrogenase 4)
- ifng1r (interferon gamma related)
- igf1 (insulin like growth factor 1)
- igfbp2a (insulin like growth factor binding protein 2a)
- ldb2a (LIM domain binding 2a)
- leg1.1 (liver-enriched gene 1, tandem duplicate 1)
- leg1.2 (liver-enriched gene 1, tandem duplicate 2)
- ly86 (lymphocyte antigen 86)
- mboat4 (membrane bound O-acyltransferase domain containing 4)
- msi2b (musashi RNA-binding protein 2b)
- mtf1 (metal-regulatory transcription factor 1)
- mul2 (mitochondrial E3 ubiquitin protein ligase 2)
- npas4a (neuronal PAS domain protein 4a)
- nr5a1a (nuclear receptor subfamily 5, group A, member 1a)
- pcdh15a (protocadherin-related 15a)
- pllp (plasmolipin)
- pth4 (parathyroid hormone 4)
- shbg (sex hormone-binding globulin)
- sigirr (single immunoglobulin and toll-interleukin 1 receptor (TIR) domain)
- sim1a (SIM bHLH transcription factor 1a)
- slc16a7 (solute carrier family 16 member 7)
- slc4a1b (solute carrier family 4 member 1b (Diego blood group))
- slco1d1 (solute carrier organic anion transporter family, member 1D1)
- slit1a (slit homolog 1a (Drosophila))
- tfa (transferrin-a)
- tfr2 (transferrin receptor 2)
- tm4sf4 (transmembrane 4 L six family member 4)
- tm4sf5 (transmembrane 4 L six family member 5)
